Relations of Homo sapiens ASGR2 in MSigDB transcription factor motif sets, through Pathway Commons

ASGR2 has its expression controlled by CEBPA; HNF4A.